microRNA set: RP11-583F2.1
Species: Homo sapiens
Database: miEAA, NPInter mature

microRNAs (5):
hsa-miR-216a-3p, hsa-miR-34a-3p, hsa-miR-520f-3p, hsa-miR-338-3p, hsa-miR-136-3p
